Organism: Homo sapiens
Source: CellMarker 2.0
Tissue: Blood vessel
Condition: Undefined

Marker genes (1):
- APLNR (apelin receptor): experiment (PMID 32358530)

Cell type: Neovascular endothelial cell, Blood vessel, Undefined
Papers: Using apelin-based synthetic Notch receptors to detect angiogenesis and treat solid tumors. Nature communications 2020 (PMID 32358530)
